# negative regulation of calcidiol 1-monooxygenase activity (GO:0010956)

Organism: Mus musculus
Source: miEAA, GO Annotations indirect mature

microRNAs (2):
mmu-miR-146b-5p mmu-miR-124-3p
